Organism: Drosophila melanogaster
Source: Alliance of Genome Resources curated wild-type expression

Genes expressed here (2):
- Act79B (Actin 79B): (adult stage, in situ reporter) PMID:2499492
- fru (fruitless): (adult stage, in situ reporter) PMID:15211467

Structure: muscle cell of muscle of Lawrence
Any muscle cell (FBbt:00005074) that is part of some muscle of Lawrence (FBbt:00059017).
Identifier: FBbt:00003506
Parent terms: is a male abdominal muscle cell; part of muscle of Lawrence
